microRNA set: GO0010216 maintenance of dna methylation
Species: Homo sapiens
Database: miEAA, miRWalk GO mature

microRNAs (39):
hsa-miR-484, hsa-miR-1260b, hsa-miR-16-5p, hsa-miR-149-5p, hsa-miR-935, hsa-miR-301b-3p, hsa-miR-146a-5p, hsa-let-7a-5p, hsa-miR-126-3p, hsa-miR-148a-3p, hsa-miR-769-5p, hsa-miR-215-5p, hsa-miR-148b-3p, hsa-miR-21-5p, hsa-miR-1-3p, hsa-miR-191-5p, hsa-miR-30b-5p, hsa-miR-34a-5p, hsa-miR-155-5p, hsa-miR-7-5p, hsa-miR-124-3p, hsa-miR-152-3p, hsa-miR-221-3p, hsa-miR-877-3p, hsa-miR-185-5p,
hsa-miR-10b-5p, hsa-miR-10a-5p, hsa-miR-29b-3p, hsa-miR-193b-3p, hsa-miR-615-3p, hsa-miR-100-5p, hsa-miR-122-5p, hsa-miR-24-3p, hsa-miR-26a-5p, hsa-miR-192-5p, hsa-miR-1229-3p, hsa-miR-342-3p, hsa-let-7b-5p, hsa-miR-140-5p
